Transcription factor: ZNF714 (zinc finger protein 714)
Species: Homo sapiens
Database: ChEA3 tissue library, hematopoietic
Content: genes co-expressed with the factor in samples of this tissue

Co-expressed genes (300):
PDE4C, ZNF713, CA5A, CFAP251, ZNF568, ANKS1B, LIPH, PLPP2, FABP2, MRLN, OAZ3, GGT6, CTD-2542C24.2, LRP2, RP5-1193P9.4, DNAL1, PSPN, LYPD5, SLC36A2, DCBLD1, SYT5, ZBTB8B, TSLIG3C, FBLIM1, SLC4A8,
KRTAP22-2, FITM2, CFAP221, AMMECR1LP1, GRAMD4P6, ETFBKMT, AGMAT, ZNF793, DNAAF1, OR2T6, RP11-1081K18.1, IRAK1BP1, RP11-210L7.1, HAMP, ARPIN, ZNF774, DZANK1, IFT22, RP11-513D4.3, RP11-586K12.5, CTRB1, ZNF382, RP11-19N8.6, RP11-56L13.4, RP11-286N22.8,
CYP3A43, OPA3, SLC47A1, ATP6V0D2, MALL, AC073065.3, RP11-457I16.4, DMC1, SSTR2, ZNF554, OPRD1, EXD1, PLA2G4C, SLITRK2, DACT3, DRAXIN, MAGEB4, TLCD2, CFAP74, AC004953.1, NPFFR1, MYO15A, MOBP, SPTBN4, ELMOD3,
CHST9, SGSM1, RBM22P2, OR2G3, PTPN3, MICA, CYP1A2, MYH7B, ADGRF1, VSTM4, RERG, LRRC74B, RP11-347C12.3, TMEM105, ALPP, PLA2G4D, AGBL4, PCDHB1, LY6G6E, LRRC36, C3orf70, MTAP, C2orf92, AC009967.3, ZNF480,
KCNMB1, POLN, CTB-147N14.7, SLFN12L, CH17-223I5.7, RP5-1193P9.2, AC009947.2, TSPY18P, TSPY19P, RP11-507A3.1, AC006335.10, RFTN2, AC087499.8, GU182354.3, RP11-529J17.5, IGHVII-62-1, RP11-17E15.1, FXYD6P3, RP11-627K11.5, AC087651.1, AC005042.1, AC006499.9, AC007322.5, AC008622.1, AC008641.1,
AC011380.1, AC012363.1, AC016734.1, AC018902.1, AC022210.1, AC026449.1, AC055866.1, AC069499.1, AC073130.2, AC091304.1, AC098784.1, AC104581.1, AC105009.1, AC126407.1, AL049872.1, AL138751.1, AL158839.1, AL356135.1, AP001888.1, CR759815.1, CR847794.1, CT476828.15, CT476828.7, CT476828.8, CTD-2031P19.4,
GU182354.5, GU182358.3, HCG19P, IGHD1-1, IGHD1-14, IGHD1-20, IGHD1-26, IGHD1-7, IGHD1OR15-1A, IGHD1OR15-1B, IGHD2-21, IGHD4-11, IGHD4-17, IGHD4-23, IGHD4-4, IGHD4OR15-4A, IGHD4OR15-4B, IGHD5-12, IGHD5-18, IGHD5-24, IGHD5-5, IGHD5OR15-5A, IGHD5OR15-5B, IGHD6-13, IGHD6-19,
IGHD6-25, IGHD6-6, IGHD7-27, IGHV1OR16-2, IGHVIII-22-2, KRT18P53, NMTRS-TGA3-1, RP1-66C13.2, RP11-145M9.2, RP11-157B13.10, RP11-23E10.5, RP11-324E6.8, RP11-395E19.5, RP11-432M8.4, RP11-435I10.6, RP11-467N20.8, RP11-552E4.4, RP6-166C19.17, RP6-166C19.18, RP6-166C19.20, RP6-166C19.23, RPL41P5, TRBD1, TRDD1, TRDD2,
TRDD3, TSPY16P, USP9YP22, USP9YP24, WI2-1043J20.1, CH17-184J24.5, CT47A6, RP11-483E23.12, RP11-536P16.11, GS1-388B5.8, TSPY21P, AC063956.1, AC063956.2, CTD-2057D4.2, RP11-105L10.1, RP11-160K17.1, RP1-37N7.7, RP13-177J6.1, RP13-177J6.2, CHST6, ELOCP13, TRAPPC2P9, CTD-2579N5.4, RP11-42I10.3, RP11-485B17.12,
PRAMEF28P, DUX4L12, CYP3A137P, KRTAP9-11P, RP11-153F5.2, KSR1P1, RP6-166C19.12, RP6-166C19.13, RP6-166C19.15, RP6-166C19.16, RP6-166C19.19, RP6-166C19.21, KRTAP5-14P, AC010154.2, RP1-202I21.3, AP000351.4, RP11-492L8.1, RP4-608O15.3, RP11-790L1.3, RP11-1236K1.11, RP11-564H18.1, AL135842.1, RP11-568A7.1, RP11-373F14.2, RP11-51L5.1,
RP11-144A16.4, SLC24A2, RPS27AP14, REXO1L4P, AC137527.2, RP11-726G23.8, SLC25A1P2, OR9G2P, RP1-232L24.5, RP11-75A5.1, RP11-932O9.3, GU182353.5, RP1-209B9.2, RP5-1014O16.9, ELOCP4, AGPAT5P1, RP11-1437A8.7, RP11-23E10.7, GU182355.5, TERB1, ELOCP5, RP11-700E23.3, RP1-138A5.2, RP11-167H9.1, PLA2G12AP2,
FBXO27, MPP4, RP11-657G5.2, AC007557.5, CTD-2194M22.1, DENND2A, RP1-107N3.2, RP11-450H5.4, RP5-901A4.5, RP11-521D12.4, RP11-468N14.7, USP9YP8, THRSP, MROH4P, AC004386.3, SACK1F, RP11-475F14.1, CTC-457E21.7, TAAR7P, RP11-468N14.8, GU182352.6, RP11-484M3.5, ITIH5, LRTM1, AC007274.5
